# gemcitabine pharmacokinetics pathway

Organism: Rattus norvegicus
Source: Rat Genome Database Pathway Ontology annotations
Evidence codes: ISO sequence orthology

The pathway of processing - absorption, distribution, metabolism or elimination of gemcitabine. Gemcitabine is a cytidine analogue administered as a prodrug for the treatment of certain cancers. The diphosphate form is an inhibitor of ribonucleotide reductases, essential enzymes of deoxyribonucleotide synthesis. Genetic variations can result in changes in the availability of the drug.

Genes annotated directly: ISO from SMPDB (13):
Cmpk1, Ctps1, Dck, Dctd, Nme1, Nt5c, Rrm1, Rrm2, Rrm2b, Slc28a1, Slc28a3, Slc29a1, Tyms

Identifier: PW:0000759
Parent terms: is a gemcitabine pathway
